# Marfan syndrome

Organism: Xenopus laevis
Source: Alliance of Genome Resources disease annotations
Evidence codes: IEA electronic annotation

A connective tissue disease that is characterized by tall stature, elongated extremities, mitral valve prolapse, aortic dilatation, aortic dissection, and subluxation of the lens.

Associated genes (11):
- fbn1.L (fibrillin 1 L homeolog): implicated via orthology, IEA based on FBN1 (Hsa)
- fbn1.S (fibrillin 1 S homeolog): implicated via orthology, IEA based on FBN1 (Hsa)
- mmp14.L (matrix metallopeptidase 14 L homeolog): marker via orthology, IEA based on MMP14 (Hsa)
- mmp14.S (matrix metallopeptidase 14 S homeolog): marker via orthology, IEA based on MMP14 (Hsa)
- mmp2.S (matrix metallopeptidase 2 S homeolog): marker via orthology, IEA based on MMP2 (Hsa)
- ski.L (SKI proto-oncogene L homeolog): implicated via orthology, IEA based on SKI (Hsa)
- ski.S (SKI proto-oncogene S homeolog): implicated via orthology, IEA based on SKI (Hsa)
- tgfbr2.L (transforming growth factor beta receptor 2 L homeolog): implicated via orthology, IEA based on TGFBR2 (Hsa)
- tgfbr2.S (transforming growth factor beta receptor 2 S homeolog): implicated via orthology, IEA based on TGFBR2 (Hsa)
- timp2.L (TIMP metallopeptidase inhibitor 2 L homeolog): marker via orthology, IEA based on TIMP2 (Hsa)
- timp2.S (TIMP metallopeptidase inhibitor 2 S homeolog): marker via orthology, IEA based on TIMP2 (Hsa)

Further genes annotated to more specific terms (9):
smad3.L, tgfb2.L, smad2.L, tgfb2.S, smad3.S, tgfbr1.S, tgfbr1.L, med12.L, smad2.S

Identifier: DOID:14323
Synonyms: Marfan's syndrome; Marfans syndrome; Marfan syndrome, type I; MFS; MFS1
Parent terms: is a bone development disease; is a congenital heart disease; is a syndrome; is a aortic disease; is a eye disease; is a genetic disease; is a Multiple Abnormalities
Child terms with annotated genes: Loeys-Dietz syndrome (10); syndromic X-linked intellectual disorder Lujan-Fryns-type (1)
